Organism: Homo sapiens
Source: DisGeNET, curated associations
Class: Disease or Syndrome

Associated genes (7):
- ZNF423 (zinc finger protein 423): score 0.50; GENOMICS_ENGLAND, ORPHANET; 1 papers
- TMEM138 (transmembrane protein 138): score 0.50; GENOMICS_ENGLAND, ORPHANET; 1 papers
- TMEM237 (transmembrane protein 237): score 0.50; GENOMICS_ENGLAND, ORPHANET; 1 papers
- TMEM231 (transmembrane protein 231): score 0.50; GENOMICS_ENGLAND, ORPHANET; 1 papers
- CEP290 (centrosomal protein 290): score 0.50; GENOMICS_ENGLAND, ORPHANET; 3 papers
- TMEM216 (transmembrane protein 216): score 0.30; GENOMICS_ENGLAND; 2 papers
- CC2D2A (coiled-coil and C2 domain containing 2A): score 0.30; GENOMICS_ENGLAND; 0 papers

Disease: Arima syndrome
UMLS: C1855675
